Phenotype: Abnormal cerebellar cortex morphology
Species: Homo sapiens
Database: Human Phenotype Ontology gene annotations
Description: Any structural anomaly of the cortex of the cerebellum.
Identifier: HP:0031422
Synonyms: Abnormal morphology of the cerebellar cortex
Parent terms: is a Abnormal cerebellum morphology
Child terms with annotated genes: Small cerebellar cortex (2)

Genes with this phenotype in their diseases (3):
- PNPT1 (polyribonucleotide nucleotidyltransferase 1): Spinocerebellar ataxia type 25 (ORPHA:101111, frequent)
- POLG (DNA polymerase gamma, catalytic subunit): Sensory ataxic neuropathy-dysarthria-ophthalmoparesis syndrome (ORPHA:70595, frequent)
- TWNK (twinkle mtDNA helicase): Sensory ataxic neuropathy-dysarthria-ophthalmoparesis syndrome (ORPHA:70595, frequent)

Further genes annotated to more specific terms (2):
- ATP6V1B2 (ATPase H+ transporting V1 subunit B2)
- TBC1D24 (TBC1 domain family member 24)
